microRNA set: positive regulation of calcium ion transport into cytosol (GO:0010524)
Species: Mus musculus
Database: miEAA, GO Annotations indirect mature

microRNAs (69):
- mmu-miR-2139
- mmu-miR-30a-5p
- mmu-miR-466f-3p
- mmu-miR-301b-3p
- mmu-miR-467f
- mmu-miR-362-3p
- mmu-miR-466i-3p
- mmu-miR-27a-3p
- mmu-miR-30c-5p
- mmu-miR-466d-5p
- mmu-miR-139-5p
- mmu-miR-19b-3p
- mmu-miR-106b-5p
- mmu-miR-129-5p
- mmu-miR-7068-3p
- mmu-miR-17-5p
- mmu-miR-804
- mmu-miR-5135
- mmu-miR-124-3p
- mmu-miR-883b-5p
- mmu-miR-466k
- mmu-miR-3081-3p
- mmu-miR-467a-5p
- mmu-miR-30b-5p
- mmu-miR-764-3p
- mmu-miR-374c-5p
- mmu-miR-759
- mmu-miR-30d-5p
- mmu-miR-216b-5p
- mmu-miR-1195
- mmu-miR-29b-3p
- mmu-miR-3089-5p
- mmu-miR-9-5p
- mmu-miR-199a-5p
- mmu-miR-3082-5p
- mmu-miR-24-3p
- mmu-miR-340-5p
- mmu-miR-26a-5p
- mmu-miR-466i-5p
- mmu-miR-329-3p
- mmu-miR-669c-3p
- mmu-miR-203-3p
- mmu-miR-324-3p
- mmu-miR-7018-3p
- mmu-miR-1843b-5p
- mmu-miR-20a-5p
- mmu-miR-15a-5p
- mmu-miR-665-3p
- mmu-miR-204-5p
- mmu-miR-466q
- mmu-miR-539-5p
- mmu-miR-466l-5p
- mmu-miR-125b-5p
- mmu-miR-1894-3p
- mmu-miR-410-3p
- mmu-miR-382-5p
- mmu-miR-1199-5p
- mmu-miR-297a-5p
- mmu-miR-34b-5p
- mmu-miR-384-5p
- mmu-miR-30e-5p
- mmu-miR-344d-3p
- mmu-miR-503-5p
- mmu-miR-451a
- mmu-miR-1896
- mmu-miR-3108-5p
- mmu-miR-344e-3p
- mmu-miR-7023-3p
- mmu-miR-23a-3p
